GO term: late endosome to lysosome transport via multivesicular body sorting pathway
Species: Homo sapiens
Database: Gene Ontology annotations
Description: The directed movement of substances from late endosomes to lysosomes by a pathway in which molecules are sorted into multivesicular bodies, which then fuse with the lysosome.
Identifier: GO:0061764
Parent terms: is a endosome to lysosome transport via multivesicular body sorting pathway; is a late endosome to vacuole transport; is a late endosome to lysosome transport
Aspect: biological process
Evidence codes: NAS non-traceable author statement

Genes annotated directly (2):
- VPS4B (vacuolar protein sorting 4 homolog B): involved in, NAS PMID:9211789
- VPS4A (vacuolar protein sorting 4 homolog A): involved in, NAS PMID:9211789

Complexes and other annotated entities (1):
- VPS4A/B complex: involved in, NAS PMID:9211789
